Organism: Homo sapiens
Source: Harmonizome dataset GO Cellular Component Annotations 2015
Set type: cellular component

Genes (8):
EXOC4 GAP43 ZFYVE27 LAMP5 NECTIN1 EXOC7 TRPV2 DCC

Gene set: growth cone membrane
The portion of the plasma membrane surrounding a growth cone. (Gene Ontology, GO_0032584)
Link: http://amigo.geneontology.org/amigo/term/GO:0032584
